Set: abnormal lip morphology
Species: Mus musculus (genes given as human orthologs)
Database: Harmonizome dataset MPO Gene-Phenotype Associations
Description: any structural anomaly of the fleshy margins of the mouth (Mammalian Phenotype Ontology, MP_0003769)
Link: http://www.informatics.jax.org/searches/Phat.cgi?id=MP:0003769
Set type: phenotype
Association: gene-phenotype associations from phenotyping studies of knockout mice
Measurement: association by various assays depending on phenotype

Genes (28):
ABCA12, CDON, DISP1, EDNRB, GLI3, HOXB1, HOXB2, HRAS, KIF7, LRP6, MKS1, MYH10, NDST1, PDS5B, RAD23B, RPGRIP1L, RPL38, RSPO2, SATB2, SFN, SOX11, TBC1D32, TBX10, TCOF1, TGIF1,
WDR19, WNT9B, ZEB1
